Gene list: PMC10367551__F8
Species: Homo sapiens
Database: Harmonizome dataset PFOCR Pathway Figure Associations 2024
Description: Mechanism by which miR-552-3p alleviates liver fibrosis and inflammation (Pathway Figure Optical Character Recognition, )
Study: PMC10367551
Link: https://pfocr.wikipathways.org/figures/PMC10367551__F8.html
Set type: pathway
Association: protein-pathway associations extracted from figures in published literature
Measurement: association by literature curation

Genes (10):
SMAD3, ACAT2, COL1A1, COL3A1, SMAD4, CCL2, TGFBR2, SMAD2, TIMP2, TGFBR1
